Organism: Homo sapiens
Source: Harmonizome dataset GO Biological Process Annotations 2015
Set type: biological process

Genes (7):
- SLC1A4 (solute carrier family 1 member 4)
- SLC36A1 (solute carrier family 36 member 1)
- SLC36A2 (solute carrier family 36 member 2)
- SLC36A3 (solute carrier family 36 member 3)
- SLC36A4 (solute carrier family 36 member 4)
- SLC38A3 (solute carrier family 38 member 3)
- SLC38A7 (solute carrier family 38 member 7)

Set: l-alanine transport
The directed movement of L-alanine, the L-enantiomer of 2-aminopropanoic acid, into, out of or within a cell, or between cells, by means of some agent such as a transporter or pore. (Gene Ontology, GO_0015808)
Link: http://amigo.geneontology.org/amigo/term/GO:0015808
